GO term: positive regulation of intrinsic apoptotic signaling pathway
Species: Canis lupus familiaris
Database: Gene Ontology annotations
Description: Any process that activates or increases the frequency, rate or extent of intrinsic apoptotic signaling pathway.
Identifier: GO:2001244
Synonyms: positive regulation of intrinsic apoptotic pathway; positive regulation of intrinsic apoptotic signalling pathway; positive regulation of mitochondrial-mediated apoptotic pathway
Parent terms: is a positive regulation of intracellular signal transduction; is a positive regulation of apoptotic signaling pathway; is a regulation of intrinsic apoptotic signaling pathway
Regulates: positively regulates intrinsic apoptotic signaling pathway
Child terms with annotated genes: positive regulation of oxidative stress-induced intrinsic apoptotic signaling pathway (2); positive regulation of intrinsic apoptotic signaling pathway in response to DNA damage (2); positive regulation of endoplasmic reticulum stress-induced intrinsic apoptotic signaling pathway (4); positive regulation of intrinsic apoptotic signaling pathway by p53 class mediator (2)
Aspect: biological process
Evidence codes: IBA biological aspect of ancestor; IEA electronic annotation; ISS sequence or structural similarity

Genes annotated directly (3):
- A0A8I3QT53: involved in, IBA; IEA
- CLU (clusterin): involved in, ISS
- TP53 (tumor protein p53): involved in, ISS

Genes annotated directly: involved in, IEA (13):
BID, NKX3-1, PLEKHF1, DDIT3, BBC3, NHERF1, BCLAF1, PMAIP1, LCK, NUPR1, BCAP31, CAV1, GSDME

Further genes annotated to more specific terms (9):
- MSX1 (msh homeobox 1)
- RNF183 (ring finger protein 183)
- FBXW7 (F-box and WD repeat domain containing 7)
- MCL1 (MCL1 apoptosis regulator, BCL2 family member)
- RPS3 (ribosomal protein S3)
- TP53BP1 (tumor protein p53 binding protein 1)
- NACC2 (NACC family member 2)
- NCK1 (NCK adaptor protein 1)
- NCK2 (NCK adaptor protein 2)
